Organism: Mus musculus
Source: miEAA, GO Annotations indirect mature

microRNAs (6):
- mmu-miR-3085-3p
- mmu-miR-3470b
- mmu-miR-1896
- mmu-miR-3064-5p
- mmu-miR-3113-5p
- mmu-miR-3087-3p

microRNA set: [4Fe-4S] cluster assembly (GO:0044572)
